FOXE1
Homo sapiens, miEAA, miRTarBase mature

microRNAs (26):
hsa-miR-6819-3p hsa-miR-6877-3p hsa-miR-505-5p hsa-miR-146a-3p hsa-miR-422a hsa-miR-1470 hsa-miR-6817-3p hsa-miR-4790-3p hsa-miR-3183 hsa-miR-4723-3p hsa-miR-628-5p hsa-miR-6823-3p hsa-miR-6769b-3p hsa-miR-6845-3p hsa-miR-3909 hsa-miR-1976 hsa-miR-7111-3p hsa-miR-6852-3p hsa-miR-2114-3p hsa-miR-4667-3p hsa-miR-6873-3p hsa-miR-4728-3p hsa-miR-4766-5p hsa-miR-155-5p hsa-miR-7110-3p
hsa-miR-26b-5p
